Casein kinase I gamma-3 (CSNK1G3)
Therapeutic Target Database, literature-reported target

Gene: CSNK1G3
Synonyms: Casein kinase I isoform gamma-3; CKI-gamma 3
EC number: EC 2.7.11.1
Function: Serine/threonine-protein kinase. Casein kinases are operationally defined by their preferential utilization of acidic proteins such as caseins as substrates. It can phosphorylate a large number of proteins. Participates in Wnt signaling. Regulates fast synaptic transmission mediated by glutamate (By similarity).

Drugs by highest clinical status
Investigative: PMID21982499C14k (inhibitor)
